# ccl21

Organism: Homo sapiens
Source: Harmonizome dataset GeneRIF Biological Term Annotations
Set type: biological term
Association: gene-biological term associations from literature-supported statements describing functions of genes
Measurement: association by literature curation

chemokine (C-C motif) ligand 21. This antimicrobial gene is one of several CC cytokine genes clustered on the p-arm of chromosome 9. Cytokines are a family of secreted proteins involved in immunoregulatory and inflammatory processes. The CC cytokines are proteins characterized by two adjacent cysteines. Similar to other chemokines the protein encoded by this gene inhibits hemopoiesis and stimulates chemotaxis. This protein is chemotactic in vitro for thymocytes and activated T cells, but not for B cells, macrophages, or neutrophils. The cytokine encoded by this gene may also play a role in mediating homing of lymphocytes to secondary lymphoid organs. It is a high affinity functional ligand for chemokine receptor 7 that is expressed on T and B lymphocytes and a known receptor for another member of the cytokine family (small inducible cytokine A19). [provided by RefSeq, Sep 2014] (NCBI Entrez Gene Database, 6366)

Genes (16):
ICAM1, TNFRSF9, ITGB2, FLT4, CXCL13, TLR2, CD83, CCL21, WAS, TLR4, CCR7, CCL7, CCL19, HLA-DRB1, SELL, NRP2
